septic myocarditis
Homo sapiens, Rat Genome Database disease ontology annotations

An acute myocarditis that is characterized by an underlying infectious insult to the myocardium that induces acute inflammation.

Identifier: DOID:10779
Parent terms: is a acute myocarditis
Evidence codes: ISO sequence orthology

Genes annotated directly (1):
- PRKAA2 (protein kinase AMP-activated catalytic subunit alpha 2): treatment, ISO PMID:27621180
